# congenital dyserythropoietic anemia type IVa

Organism: Homo sapiens
Source: Rat Genome Database disease ontology annotations
Evidence codes: IAGP association of genotype and phenotype

A congenital dyserythropoietic anemia characterized by ineffective erythropoiesis and hemolysis resulting in anemia and abnormal erythroblast morphology that has material basis in heterozygous mutation in the KLF1 gene on chromosome 19p13.13.

Genes annotated directly (3):
- GCDH (glutaryl-CoA dehydrogenase): IAGP from ClinVar PMID:11825066
- KLF1 (KLF transcription factor 1): IAGP from ClinVar; IAGP from OMIM; IAGP from ClinVar PMID:18487511; 4 more
- LOC130063673: IAGP from ClinVar PMID:24443441; IAGP from ClinVar PMID:28492532

Identifier: DOID:0111400
Synonyms: ANEMIA, CONGENITAL, WITH HEREDITARY PERSISTENCE OF FETAL AND EMBRYONIC HEMOGLOBIN; CDA due to KLF1 mutation; CDAN4A; CDA, type IVa; congenital dyserythropoietic anaemia due to KLF1 mutation; congenital dyserythropoietic anemia due to KLF1 mutation
Parent terms: is a autosomal dominant disease; is a congenital dyserythropoietic anemia
